Organism: Homo sapiens
Source: Enrichr library DSigDB
Set type: genes related to a drug: targets, kinase assay hits, perturbation signatures and literature links
Resource: http://tanlab.ucdenver.edu/DSigDB/DSigDBv1.0/

Genes (25):
AR GAPDH MDM2 VDR ABCB1 IDH1 EHMT2 NR0B1 STK33 NR1I2 NR3C1 CYP2D6 CYP3A4 SMN1 TDP1 CYP1A2 MDM4 CYP2C19 AKT1 CYP2C9 CYP19A1 HMGCR NFE2L2 SMN2 SMARCA2

Set: lovastatin TTD 00009034
